Organism: Homo sapiens
Source: miEAA, GO Annotations indirect mature

microRNAs (582):
hsa-miR-3691-3p, hsa-miR-3132, hsa-miR-20a-5p, hsa-miR-197-5p, hsa-miR-940, hsa-miR-548aj-3p, hsa-miR-5703, hsa-miR-591, hsa-miR-889-5p, hsa-miR-548z, hsa-miR-497-5p, hsa-miR-135b-5p, hsa-miR-4323, hsa-miR-4533, hsa-miR-584-3p, hsa-miR-17-5p, hsa-miR-224-5p, hsa-miR-532-3p, hsa-miR-4695-3p, hsa-miR-548as-3p, hsa-miR-26a-1-3p, hsa-miR-6749-3p, hsa-miR-373-5p, hsa-miR-1229-5p, hsa-miR-6797-5p,
hsa-miR-4518, hsa-miR-2277-5p, hsa-miR-599, hsa-miR-6745, hsa-miR-6838-5p, hsa-miR-548bb-3p, hsa-miR-500b-3p, hsa-miR-4443, hsa-miR-6793-3p, hsa-miR-6826-3p, hsa-miR-8080, hsa-miR-6810-3p, hsa-miR-193b-5p, hsa-miR-372-3p, hsa-miR-4295, hsa-miR-5580-5p, hsa-miR-3920, hsa-miR-6795-5p, hsa-miR-103a-2-5p, hsa-miR-452-5p, hsa-miR-130b-5p, hsa-miR-590-3p, hsa-miR-4480, hsa-miR-622, hsa-miR-6886-3p,
hsa-miR-34c-5p, hsa-miR-506-3p, hsa-miR-29b-2-5p, hsa-miR-363-5p, hsa-miR-378g, hsa-miR-4494, hsa-miR-4435, hsa-miR-2110, hsa-miR-4259, hsa-miR-548d-3p, hsa-miR-3178, hsa-miR-524-5p, hsa-miR-649, hsa-miR-625-5p, hsa-miR-124-3p, hsa-miR-329-3p, hsa-miR-3166, hsa-miR-302e, hsa-miR-6819-5p, hsa-miR-30c-5p, hsa-miR-577, hsa-miR-4726-5p, hsa-miR-1203, hsa-miR-1225-5p, hsa-miR-4768-5p,
hsa-miR-587, hsa-miR-6759-3p, hsa-miR-7848-3p, hsa-miR-26a-2-3p, hsa-miR-379-3p, hsa-miR-340-5p, hsa-miR-4274, hsa-miR-1224-3p, hsa-miR-4282, hsa-miR-1279, hsa-miR-27a-3p, hsa-miR-331-3p, hsa-miR-629-5p, hsa-miR-3154, hsa-miR-4536-5p, hsa-miR-130a-5p, hsa-miR-4697-3p, hsa-miR-19a-3p, hsa-miR-3529-5p, hsa-miR-6512-3p, hsa-miR-593-3p, hsa-miR-6878-3p, hsa-miR-101-3p, hsa-miR-6720-5p, hsa-miR-619-3p,
hsa-miR-3667-5p, hsa-miR-3650, hsa-miR-143-3p, hsa-miR-4472, hsa-miR-8485, hsa-miR-1285-3p, hsa-miR-648, hsa-miR-190a-5p, hsa-miR-383-3p, hsa-miR-548s, hsa-miR-150-5p, hsa-miR-21-5p, hsa-miR-661, hsa-miR-9-5p, hsa-miR-5695, hsa-miR-519d-3p, hsa-miR-362-3p, hsa-miR-6796-5p, hsa-miR-7106-5p, hsa-miR-7851-3p, hsa-miR-512-3p, hsa-miR-1266-5p, hsa-miR-3140-3p, hsa-let-7c-5p, hsa-miR-7154-3p,
hsa-miR-302b-3p, hsa-miR-670-5p, hsa-miR-135a-5p, hsa-miR-942-5p, hsa-miR-3120-5p, hsa-miR-4276, hsa-miR-181c-5p, hsa-miR-6125, hsa-miR-193b-3p, hsa-miR-484, hsa-miR-6895-3p, hsa-miR-6832-3p, hsa-miR-4802-5p, hsa-miR-130b-3p, hsa-miR-6734-3p, hsa-miR-6760-3p, hsa-miR-338-3p, hsa-miR-6131, hsa-miR-557, hsa-miR-1236-3p, hsa-miR-18a-3p, hsa-miR-10a-5p, hsa-miR-374b-3p, hsa-miR-6513-3p, hsa-miR-6893-5p,
hsa-miR-4261, hsa-miR-4692, hsa-miR-4251, hsa-miR-3187-5p, hsa-miR-6165, hsa-miR-637, hsa-miR-511-3p, hsa-miR-3680-3p, hsa-miR-519d-5p, hsa-miR-4728-5p, hsa-miR-7109-5p, hsa-miR-4477a, hsa-miR-1276, hsa-miR-199b-5p, hsa-miR-515-5p, hsa-miR-377-3p, hsa-miR-4447, hsa-miR-6501-5p, hsa-miR-301a-3p, hsa-miR-539-5p, hsa-miR-29a-5p, hsa-miR-4486, hsa-miR-1301-3p, hsa-miR-6737-5p, hsa-miR-616-5p,
hsa-miR-519e-5p, hsa-miR-491-5p, hsa-miR-6785-5p, hsa-miR-3138, hsa-miR-1208, hsa-miR-4314, hsa-miR-4705, hsa-miR-6129, hsa-miR-204-3p, hsa-miR-4514, hsa-miR-548j-3p, hsa-miR-548aa, hsa-miR-148a-5p, hsa-miR-1266-3p, hsa-miR-8063, hsa-miR-4434, hsa-miR-1238-3p, hsa-miR-4671-3p, hsa-miR-507, hsa-miR-190b-5p, hsa-miR-6888-3p, hsa-miR-92a-3p, hsa-miR-6857-3p, hsa-miR-149-3p, hsa-miR-3199,
hsa-miR-200c-3p, hsa-miR-380-3p, hsa-miR-4691-5p, hsa-miR-675-5p, hsa-miR-8070, hsa-miR-1273h-5p, hsa-miR-424-5p, hsa-miR-34a-5p, hsa-miR-4272, hsa-miR-5697, hsa-miR-493-5p, hsa-miR-3671, hsa-miR-607, hsa-miR-6784-5p, hsa-miR-548x-3p, hsa-miR-6887-5p, hsa-miR-4446-3p, hsa-miR-214-3p, hsa-miR-548aq-3p, hsa-miR-1286, hsa-miR-5009-3p, hsa-miR-561-3p, hsa-miR-144-3p, hsa-miR-203a-3p, hsa-miR-122-5p,
hsa-miR-30b-5p, hsa-miR-4743-5p, hsa-miR-3188, hsa-miR-4757-5p, hsa-miR-658, hsa-miR-6821-3p, hsa-miR-6849-3p, hsa-miR-6871-5p, hsa-miR-1265, hsa-miR-23a-3p, hsa-miR-4746-3p, hsa-miR-520c-3p, hsa-miR-498-5p, hsa-miR-527, hsa-miR-1249-5p, hsa-miR-410-3p, hsa-miR-4528, hsa-miR-188-3p, hsa-miR-4473, hsa-miR-10b-5p, hsa-miR-3613-5p, hsa-miR-371a-5p, hsa-miR-3170, hsa-miR-148b-3p, hsa-miR-3652,
hsa-miR-548h-3p, hsa-miR-378a-5p, hsa-miR-6887-3p, hsa-miR-4747-5p, hsa-miR-3151-5p, hsa-miR-4668-3p, hsa-miR-450b-5p, hsa-miR-6756-5p, hsa-miR-6758-5p, hsa-miR-4327, hsa-miR-520d-3p, hsa-miR-6855-5p, hsa-miR-6770-5p, hsa-miR-4793-3p, hsa-miR-6776-5p, hsa-miR-301b-3p, hsa-let-7c-3p, hsa-miR-6127, hsa-miR-4640-5p, hsa-miR-4516, hsa-let-7g-3p, hsa-miR-6778-3p, hsa-miR-6833-3p, hsa-miR-761, hsa-miR-23c,
hsa-miR-4764-5p, hsa-miR-4650-3p, hsa-miR-3663-3p, hsa-miR-6776-3p, hsa-miR-4498, hsa-miR-3689b-3p, hsa-miR-6877-3p, hsa-miR-99a-5p, hsa-miR-1202, hsa-miR-4635, hsa-miR-5190, hsa-miR-5001-5p, hsa-miR-3130-3p, hsa-miR-23b-3p, hsa-miR-30b-3p, hsa-miR-7847-3p, hsa-miR-6757-5p, hsa-miR-548c-3p, hsa-miR-328-5p, hsa-miR-1321, hsa-miR-5006-5p, hsa-miR-6808-5p, hsa-miR-192-5p, hsa-miR-548ac, hsa-miR-4298,
hsa-miR-5692a, hsa-let-7a-2-3p, hsa-miR-195-5p, hsa-miR-1302, hsa-miR-4492, hsa-miR-122-3p, hsa-miR-4277, hsa-miR-1323, hsa-miR-125b-5p, hsa-miR-8083, hsa-miR-4483, hsa-miR-15b-5p, hsa-miR-875-3p, hsa-miR-1324, hsa-miR-3619-5p, hsa-miR-6890-3p, hsa-miR-4505, hsa-miR-548ap-3p, hsa-miR-3177-5p, hsa-miR-371b-5p, hsa-miR-4763-3p, hsa-miR-93-5p, hsa-miR-520e-3p, hsa-miR-6816-3p, hsa-miR-670-3p,
hsa-miR-141-5p, hsa-miR-4789-3p, hsa-miR-4466, hsa-miR-212-5p, hsa-miR-6830-3p, hsa-miR-762, hsa-miR-4666b, hsa-miR-6885-5p, hsa-miR-520a-3p, hsa-miR-27b-3p, hsa-miR-375-3p, hsa-miR-1290, hsa-miR-7152-3p, hsa-miR-5590-3p, hsa-miR-3662, hsa-miR-4313, hsa-miR-4530, hsa-miR-4302, hsa-miR-4755-3p, hsa-let-7e-5p, hsa-miR-181d-5p, hsa-miR-548o-3p, hsa-miR-2681-5p, hsa-miR-345-3p, hsa-miR-3065-5p,
hsa-miR-33a-3p, hsa-miR-137-3p, hsa-miR-497-3p, hsa-miR-6731-3p, hsa-miR-4451, hsa-miR-5189-5p, hsa-miR-335-5p, hsa-miR-6812-5p, hsa-miR-3663-5p, hsa-miR-6819-3p, hsa-miR-181a-5p, hsa-miR-26b-5p, hsa-miR-98-5p, hsa-miR-5787, hsa-miR-765, hsa-miR-6813-5p, hsa-miR-145-5p, hsa-miR-1913, hsa-miR-155-5p, hsa-miR-580-3p, hsa-miR-519a-3p, hsa-miR-194-5p, hsa-miR-3161, hsa-miR-4701-5p, hsa-miR-4430,
hsa-miR-5004-3p, hsa-miR-518a-5p, hsa-miR-95-5p, hsa-miR-5100, hsa-miR-646, hsa-miR-6894-5p, hsa-miR-212-3p, hsa-miR-34b-3p, hsa-miR-3942-3p, hsa-miR-4753-5p, hsa-miR-3689a-3p, hsa-miR-6799-5p, hsa-miR-339-5p, hsa-miR-6085, hsa-miR-6133, hsa-miR-1912-3p, hsa-miR-5193, hsa-miR-4465, hsa-miR-3978, hsa-miR-125a-3p, hsa-miR-4656, hsa-miR-4284, hsa-miR-4803, hsa-miR-19b-3p, hsa-miR-1304-3p,
hsa-miR-411-3p, hsa-miR-3666, hsa-miR-5094, hsa-miR-199a-5p, hsa-miR-4524b-3p, hsa-miR-4739, hsa-miR-5191, hsa-miR-3120-3p, hsa-miR-6771-3p, hsa-miR-6868-5p, hsa-miR-1305, hsa-miR-24-3p, hsa-miR-4757-3p, hsa-miR-6798-5p, hsa-miR-877-5p, hsa-miR-580-5p, hsa-miR-129-5p, hsa-miR-323a-3p, hsa-miR-379-5p, hsa-miR-8052, hsa-miR-3943, hsa-miR-764, hsa-miR-519c-3p, hsa-miR-503-5p, hsa-miR-1295b-5p,
hsa-miR-548ah-3p, hsa-miR-3934-5p, hsa-miR-6807-5p, hsa-miR-6722-5p, hsa-miR-149-5p, hsa-miR-876-5p, hsa-miR-4307, hsa-miR-125a-5p, hsa-miR-6858-3p, hsa-miR-1207-5p, hsa-miR-4495, hsa-miR-3150b-3p, hsa-miR-558, hsa-miR-5196-5p, hsa-miR-324-3p, hsa-miR-6818-3p, hsa-miR-1233-3p, hsa-miR-6766-5p, hsa-miR-612, hsa-miR-1297, hsa-miR-548t-3p, hsa-miR-4775, hsa-miR-6815-3p, hsa-miR-25-5p, hsa-miR-6882-5p,
hsa-miR-211-3p, hsa-miR-4756-5p, hsa-miR-3911, hsa-miR-7108-3p, hsa-miR-6779-5p, hsa-miR-888-5p, hsa-miR-6801-3p, hsa-miR-92a-1-5p, hsa-miR-3163, hsa-miR-296-5p, hsa-miR-5011-3p, hsa-miR-4474-5p, hsa-miR-650, hsa-miR-373-3p, hsa-miR-513a-5p, hsa-miR-3681-3p, hsa-miR-4262, hsa-miR-4698, hsa-miR-4652-3p, hsa-miR-4463, hsa-miR-548am-3p, hsa-miR-4646-5p, hsa-miR-7109-3p, hsa-miR-6883-5p, hsa-miR-3613-3p,
hsa-miR-874-3p, hsa-miR-548at-5p, hsa-miR-6813-3p, hsa-miR-487b-3p, hsa-miR-6839-3p, hsa-miR-6744-3p, hsa-miR-128-3p, hsa-miR-3187-3p, hsa-miR-3612, hsa-miR-145-3p, hsa-miR-106b-5p, hsa-miR-4753-3p, hsa-miR-4722-5p, hsa-miR-5003-3p, hsa-miR-216a-3p, hsa-miR-4524b-5p, hsa-miR-6790-3p, hsa-miR-519b-3p, hsa-miR-5572, hsa-miR-6792-3p, hsa-miR-548ae-3p, hsa-miR-302d-3p, hsa-miR-302c-3p, hsa-miR-26a-5p, hsa-miR-192-3p,
hsa-miR-24-1-5p, hsa-miR-31-5p, hsa-miR-640, hsa-miR-15a-5p, hsa-miR-892c-5p, hsa-miR-6780a-5p, hsa-miR-20b-5p, hsa-miR-216b-3p, hsa-miR-372-5p, hsa-miR-3064-5p, hsa-miR-152-3p, hsa-miR-5195-5p, hsa-miR-6515-3p, hsa-miR-3167, hsa-miR-6860, hsa-miR-6742-3p, hsa-miR-500a-5p, hsa-miR-3174, hsa-miR-5195-3p, hsa-miR-328-3p, hsa-miR-520f-3p, hsa-miR-6832-5p, hsa-miR-660-3p, hsa-miR-203a-5p, hsa-miR-6508-3p,
hsa-miR-4308, hsa-miR-4784, hsa-miR-6856-5p, hsa-miR-16-5p, hsa-miR-4800-5p, hsa-miR-588, hsa-miR-3679-3p, hsa-miR-3157-3p, hsa-miR-100-5p, hsa-miR-5197-3p, hsa-miR-3937, hsa-miR-454-3p, hsa-miR-8064, hsa-miR-4740-5p, hsa-miR-3689c, hsa-miR-4510, hsa-miR-6130, hsa-miR-6795-3p, hsa-miR-4524a-5p, hsa-miR-6842-3p, hsa-miR-22-3p, hsa-miR-1225-3p, hsa-miR-2355-5p, hsa-miR-603, hsa-miR-130a-3p,
hsa-miR-3941, hsa-miR-624-3p, hsa-miR-6787-3p, hsa-miR-1293, hsa-miR-4671-5p, hsa-miR-296-3p, hsa-miR-6809-3p, hsa-miR-938, hsa-miR-3197, hsa-miR-4311, hsa-miR-142-5p, hsa-miR-302a-3p, hsa-miR-181b-5p, hsa-miR-500a-3p, hsa-miR-6742-5p, hsa-miR-6504-5p, hsa-miR-510-5p, hsa-miR-218-5p, hsa-miR-4743-3p, hsa-miR-1-3p, hsa-miR-3194-5p, hsa-miR-3972, hsa-miR-4318, hsa-miR-34a-3p, hsa-miR-6733-3p,
hsa-miR-520b-3p, hsa-miR-656-5p, hsa-miR-5699-5p, hsa-miR-132-3p, hsa-miR-766-5p, hsa-let-7b-5p, hsa-miR-3529-3p

microRNA set: Notch binding (GO:0005112)
